# Ch 55

Organism: Homo sapiens
Source: Probes & Drugs

Targets (13):
- ALOX15 (arachidonate 15-lipoxygenase): biochemical pActivity 4.4
- BLM (BLM RecQ like helicase): biochemical pActivity 4.5
- CASP7 (caspase 7): biochemical pActivity 4.4
- CYP3A4 (cytochrome P450 family 3 subfamily A member 4): biochemical pActivity 4.7
- FBXO3 (F-box protein 3): biochemical pActivity 4.75
- FTL (ferritin light chain): biochemical pActivity 4.3
- HSD17B10 (hydroxysteroid 17-beta dehydrogenase 10): biochemical pActivity 5.0
- LEF: biochemical pActivity 4.9
- MAPK1 (mitogen-activated protein kinase 1): biochemical pActivity 4.4
- MAPT (microtubule associated protein tau): biochemical pActivity 4.6
- RORC (RAR related orphan receptor C): biochemical pActivity 4.8
- TDP1 (tyrosyl-DNA phosphodiesterase 1): biochemical pActivity 4.55
- TP53 (tumor protein p53): biochemical pActivity 4.5
